TMPO (Homo sapiens): relations recorded in curated interaction databases

TMPO interacts with ABCE1 (BioGRID) [PMID 25659154]; ABL1 (IntAct/BioGRID) [PMID 17474147, 19789182]; ACBD3 (BioGRID) [PMID 34079125]; ACBD5 (BioGRID) [PMID 34079125]; ACE2 (BioGRID) [PMID 36057605]; ACO2 (BioGRID) [PMID 27684187]; ACSL3 (BioGRID) [PMID 28902428, 34079125]; ACTB (BioGRID) [PMID 28902428]; ACTC1 (BioGRID) [PMID 30890647]; ACTR2 (BioGRID) [PMID 28902428]; ACTR3 (BioGRID) [PMID 28902428]; ADAR (BioGRID) [PMID 32433965]; ADARB1 (BioGRID) [PMID 32433965]; ADCY9 (BioGRID) [PMID 34079125]; AHCY (IntAct) [PMID 28877994]; AHNAK (BioGRID) [PMID 28902428]; AHSA1 (BioGRID) [PMID 28902428]; AIM2 (IntAct) [PMID 25665578]; AIRE (BioGRID) [PMID 27365398]; AKAP8L (BioGRID) [PMID 11034899, 12538639]; ALDH3A2 (BioGRID) [PMID 34079125]; ANKLE2 (BioGRID) [PMID 34079125]; ANLN (BioGRID) [PMID 31586073]; ANXA2 (BioGRID) [PMID 28902428]; AP2A1 (BioGRID) [PMID 28902428].
TMPO interacts with AP2A2 (BioGRID) [PMID 28902428]; AP2B1 (BioGRID) [PMID 28902428]; AP4S1 (IntAct/BioGRID) [PMID 26496610]; APOB (BioGRID) [PMID 28902428]; ARF1 (BioGRID) [PMID 34079125]; ARF6 (BioGRID) [PMID 34079125, 35844135]; ARFRP1 (BioGRID) [PMID 35844135]; ARHGAP1 (BioGRID) [PMID 34079125]; ARL1 (BioGRID) [PMID 35844135]; ARL11 (BioGRID) [PMID 35844135]; ARL5A (BioGRID) [PMID 35844135]; ARL5B (BioGRID) [PMID 35844135]; ARNT (BioGRID) [PMID 27684187]; ARPC1B (BioGRID) [PMID 28902428, 36380368]; ARPC2 (BioGRID) [PMID 28902428]; ARPC4 (BioGRID) [PMID 28902428]; ARRB1 (IntAct/BioGRID) [PMID 17620599]; ARRB2 (IntAct/BioGRID) [PMID 17620599]; ASS1 (BioGRID) [PMID 28902428]; ASXL1 (BioGRID) [PMID 36180891]; ASXL2 (BioGRID) [PMID 36180891]; ATAD3A (BioGRID) [PMID 28902428]; ATG13 (BioGRID) [PMID 35271311]; ATG9A (BioGRID) [PMID 34369648]; ATL1 (BioGRID) [PMID 34079125].
TMPO interacts with ATP1A1 (BioGRID) [PMID 28902428]; ATP2A1 (BioGRID) [PMID 34079125]; ATP2A2 (BioGRID) [PMID 28902428]; ATP5F1B (BioGRID) [PMID 28902428]; ATP6AP2 (BioGRID) [PMID 34079125]; ATP6V0D1 (IntAct/BioGRID) [PMID 26496610]; ATRX (IntAct/BioGRID) [PMID 26496610]; ATXN2L (BioGRID) [PMID 28902428]; AUP1 (BioGRID) [PMID 34079125]; AXL (BioGRID) [PMID 35022314]; B3GAT1 (BioGRID) [PMID 34079125]; B3GNT2 (BioGRID) [PMID 33961781]; BAG5 (BioGRID) [PMID 32850835]; BANF1 (IntAct/BioGRID/HPRD) [PMID 10393804, 22399800, 22939629]; BAP1 (BioGRID) [PMID 35446349]; BCAP31 (BioGRID) [PMID 34079125]; BIRC3 (BioGRID) [PMID 30948266]; BMI1 (IntAct/BioGRID) [PMID 34316702]; BRD1 (IntAct/BioGRID) [PMID 26496610]; BRD3 (BioGRID) [PMID 30554943]; BRD4 (BioGRID) [PMID 31239290]; BRD7 (BioGRID) [PMID 30940648]; BST2 (IntAct/BioGRID) [PMID 26496610]; BTF3 (BioGRID) [PMID 33644029]; C2CD2L (BioGRID) [PMID 34079125].
TMPO interacts with C9orf78 (BioGRID) [PMID 35241646]; CA9 (BioGRID) [PMID 28692057]; CAD (BioGRID) [PMID 28902428]; CALD1 (BioGRID) [PMID 28902428]; CAMK1 (IntAct/BioGRID) [PMID 32707033]; CAMLG (BioGRID) [PMID 34079125]; CAND1 (BioGRID) [PMID 28902428]; CANX (IntAct/BioGRID) [PMID 28902428, 29568061, 34079125, 35271311]; CAPZB (BioGRID) [PMID 35271311]; CAVIN3 (IntAct/BioGRID) [PMID 26496610]; CBL (BioGRID) [PMID 36470425]; CBX1 (IntAct/BioGRID) [PMID 26496610]; CBX5 (DIP) [PMID 25931448]; CC2D1A (BioGRID) [PMID 34079125]; CCAR2 (BioGRID) [PMID 28902428]; CCDC47 (BioGRID) [PMID 34079125, 35271311]; CCDC6 (BioGRID) [PMID 35384245]; CCDC8 (BioGRID) [PMID 24711643]; CCND1 (BioGRID) [PMID 21654808]; CCNF (BioGRID) [PMID 36114006]; CCT2 (BioGRID) [PMID 28902428]; CCT3 (BioGRID) [PMID 28902428]; CCT4 (BioGRID) [PMID 28902428]; CCT5 (BioGRID) [PMID 28902428]; CCT8 (BioGRID) [PMID 28902428].
TMPO interacts with CD81 (BioGRID) [PMID 23463506]; CDC42 (BioGRID) [PMID 31871319]; CDC5L (IntAct/BioGRID) [PMID 20467437]; CDCA3 (BioGRID) [PMID 34079125]; CDH1 (BioGRID) [PMID 25468996]; CDK1 (BioGRID) [PMID 15208326]; CDK5RAP2 (BioGRID) [PMID 29162697]; CDK5RAP3 (BioGRID) [PMID 34079125]; CDK7 (BioGRID) [PMID 36042349]; CDK9 (BioGRID) [PMID 26209609]; CDKAL1 (BioGRID) [PMID 34079125]; CFL1 (BioGRID) [PMID 28902428]; CFTR (IntAct) [PMID 36012204]; CHD1 (IntAct/BioGRID) [PMID 26496610]; CHD3 (BioGRID) [PMID 28977666]; CHD4 (BioGRID) [PMID 28977666]; CHMP1B (BioGRID) [PMID 35831314]; CHMP4B (BioGRID) [PMID 31586073]; CHMP4C (BioGRID) [PMID 31586073]; CHMP7 (BioGRID) [PMID 34079125]; CIAO1 (BioGRID) [PMID 37689310]; CIC (BioGRID) [PMID 29844126]; CIRBP (BioGRID) [PMID 22939629]; CISD2 (BioGRID) [PMID 34079125]; CIT (BioGRID) [PMID 31586073].
TMPO interacts with CKAP4 (BioGRID) [PMID 28902428, 34079125]; CLCC1 (BioGRID) [PMID 34079125]; CLEC16A (BioGRID) [PMID 36538041]; CLGN (BioGRID) [PMID 28902428]; CLK1 (BioGRID) [PMID 26167880]; CLMN (BioGRID) [PMID 34079125]; CLN3 (BioGRID) [PMID 20562859]; CLTC (BioGRID) [PMID 28902428]; CLU (BioGRID) [PMID 28902428]; COLGALT1 (BioGRID) [PMID 28902428]; COPA (BioGRID) [PMID 28902428]; COQ8A (IntAct/BioGRID) [PMID 32707033]; CRY2 (BioGRID) [PMID 25756610]; CSNK1A1 (BioGRID) [PMID 27684187]; CSNK2A1 (IntAct/BioGRID) [PMID 22113938]; CSNK2B (BioGRID) [PMID 35271311]; CTNNB1 (IntAct/BioGRID) [PMID 16858403, 27684187]; CTPS1 (BioGRID) [PMID 28902428]; CTTN (IntAct) [PMID 28877994]; CUL3 (BioGRID) [PMID 35563538]; CUL4B (BioGRID) [PMID 28225217]; CUL7 (BioGRID) [PMID 24711643, 31343991]; DAD1 (BioGRID) [PMID 35271311]; DARS1 (BioGRID) [PMID 28902428]; DCPS (BioGRID) [PMID 29478914].
TMPO interacts with DDOST (BioGRID) [PMID 35271311]; DDRGK1 (BioGRID) [PMID 32807901, 34079125]; DDX1 (BioGRID) [PMID 28902428]; DDX17 (BioGRID) [PMID 28902428]; DDX3X (BioGRID) [PMID 28902428]; DDX46 (BioGRID) [PMID 28902428]; DDX5 (BioGRID) [PMID 28902428]; DERL1 (BioGRID) [PMID 34079125]; DHCR24 (BioGRID) [PMID 28902428]; DHX15 (BioGRID) [PMID 28902428]; DHX9 (BioGRID) [PMID 28902428]; DLD (IntAct/BioGRID) [PMID 29128334]; DLST (IntAct/BioGRID) [PMID 29128334]; DNAJA1 (BioGRID) [PMID 28902428]; DNAJB11 (BioGRID) [PMID 28902428]; DNAJC1 (BioGRID) [PMID 34079125]; DNAJC11 (BioGRID) [PMID 28902428]; DNAJC25 (BioGRID) [PMID 33957083]; DPM1 (BioGRID) [PMID 28902428]; DTX2 (BioGRID) [PMID 32937373]; E2F1 (BIND) [PMID 12808131]; EBNA1BP2 (BioGRID) [PMID 28902428]; ECT2 (BioGRID) [PMID 31586073]; EDC4 (BioGRID) [PMID 28902428]; EED (BioGRID) [PMID 24457600].
TMPO interacts with EFTUD2 (BioGRID) [PMID 28902428]; EGLN3 (IntAct/BioGRID) [PMID 26972000]; EIF2AK3 (BioGRID) [PMID 34079125]; EIF2AK4 (BioGRID) [PMID 28902428]; EIF3B (BioGRID) [PMID 28902428]; EIF3E (BioGRID) [PMID 28902428]; EIF3F (BioGRID) [PMID 28902428]; EIF3L (BioGRID) [PMID 28902428]; EIF4A1 (BioGRID) [PMID 28902428]; EIF4A2 (BioGRID) [PMID 28902428]; EIF4A3 (BioGRID) [PMID 28902428]; EIF4G1 (BioGRID) [PMID 28902428]; ELOVL5 (BioGRID) [PMID 34079125]; EMC4 (BioGRID) [PMID 27342126]; EMC8 (BioGRID) [PMID 34079125]; EMC9 (BioGRID) [PMID 35271311]; EMD (BioGRID) [PMID 34079125]; ENY2 (BioGRID) [PMID 35271311]; EP300 (BioGRID) [PMID 30110629]; EPRS1 (BioGRID) [PMID 28902428]; ERGIC1 (BioGRID) [PMID 34079125]; ERGIC2 (BioGRID) [PMID 34079125]; ERLIN1 (BioGRID) [PMID 28902428]; ERLIN2 (BioGRID) [PMID 28902428]; ESR1 (BioGRID) [PMID 23403292, 33731348].
TMPO interacts with ESR2 (BioGRID) [PMID 29509190]; ESYT1 (BioGRID) [PMID 34079125]; ESYT2 (BioGRID) [PMID 34079125]; EXOSC8 (IntAct/BioGRID) [PMID 26496610]; EYA1 (IntAct/BioGRID) [PMID 27880917]; FADS2 (BioGRID) [PMID 28902428]; FAF2 (BioGRID) [PMID 28902428, 34079125]; FAM169A (BioGRID) [PMID 34079125]; FAM20C (BioGRID) [PMID 32149426]; FAM50B (BioGRID) [PMID 35271311]; FANCD2 (BioGRID) [PMID 31180492]; FARSA (BioGRID) [PMID 28902428]; FASN (BioGRID) [PMID 28902428]; FBP1 (BioGRID) [PMID 32041737]; FBXO43 (BioGRID) [PMID 34645483]; FBXO6 (BioGRID) [PMID 22268729]; FBXW7 (BioGRID) [PMID 33658012]; FBXW8 (BioGRID) [PMID 31343991]; FGB (BioGRID) [PMID 28902428]; FKBP8 (BioGRID) [PMID 34079125]; FMNL1 (BioGRID) [PMID 23182705]; FNDC3A (BioGRID) [PMID 34079125]; FOXA1 (BioGRID) [PMID 27926873]; FOXC1 (BioGRID) [PMID 34551306]; FXR1 (IntAct/BioGRID) [PMID 21653829].
TMPO interacts with FYCO1 (IntAct/BioGRID) [PMID 20562859]; FYN (IntAct) [PMID 17474147]; FZR1 (BioGRID) [PMID 33306668]; GANAB (BioGRID) [PMID 28902428]; GARS1 (BioGRID) [PMID 28902428]; GCN1 (BioGRID) [PMID 28902428]; GFPT1 (BioGRID) [PMID 28902428]; GJD3 (BioGRID) [PMID 34079125]; GLUD1 (BioGRID) [PMID 28902428]; GMCL1 (HPRD) [PMID 11591818]; GMPPA (BioGRID) [PMID 35831314]; GOLGA3 (BioGRID) [PMID 34079125]; GOLGA5 (BioGRID) [PMID 34079125]; GOLM1 (IntAct/BioGRID) [PMID 32296183]; GOPC (BioGRID) [PMID 34079125]; GPAT3 (BioGRID) [PMID 34079125]; GRAMD1A (BioGRID) [PMID 34079125]; GRAMD1B (BioGRID) [PMID 34079125]; GRB2 (IntAct) [PMID 17474147]; GSK3B (BioGRID) [PMID 30711629]; H1-4 (BioGRID) [PMID 28902428]; H2BC10 (IntAct/BioGRID) [PMID 26496610, 34079125]; H2BC11 (BioGRID) [PMID 28902428]; H2BC18 (BioGRID) [PMID 28902428]; H2BC4 (IntAct/BioGRID) [PMID 26496610, 34079125].
TMPO interacts with H2BC6 (IntAct/BioGRID) [PMID 26496610, 34079125]; H2BC7 (IntAct/BioGRID) [PMID 26496610, 34079125]; H2BC8 (IntAct/BioGRID) [PMID 26496610, 34079125]; H3-3A (BioGRID) [PMID 36089195]; H3-3B (BioGRID) [PMID 36089195]; H3C1 (IntAct/BioGRID) [PMID 26527279, 29568061, 36089195]; H3C10 (IntAct/BioGRID) [PMID 26527279, 29568061, 36089195]; H3C11 (IntAct/BioGRID) [PMID 26527279, 29568061, 36089195]; H3C12 (IntAct/BioGRID) [PMID 26527279, 29568061, 36089195]; H3C2 (IntAct/BioGRID) [PMID 26527279, 29568061, 36089195]; H3C3 (IntAct/BioGRID) [PMID 26527279, 29568061, 36089195]; H3C4 (IntAct/BioGRID) [PMID 26527279, 29568061, 36089195]; H3C6 (IntAct/BioGRID) [PMID 26527279, 29568061, 36089195]; H3C7 (IntAct/BioGRID) [PMID 26527279, 29568061, 36089195]; H3C8 (IntAct/BioGRID) [PMID 26527279, 29568061, 36089195]; H4C1 (BioGRID) [PMID 28902428, 30804502]; H4C11 (BioGRID) [PMID 28902428, 30804502]; H4C12 (BioGRID) [PMID 28902428, 30804502]; H4C13 (BioGRID) [PMID 28902428, 30804502]; H4C14 (BioGRID) [PMID 28902428, 30804502]; H4C15 (BioGRID) [PMID 28902428, 30804502]; H4C16 (BioGRID) [PMID 28902428, 30804502]; H4C2 (BioGRID) [PMID 28902428, 30804502]; H4C3 (BioGRID) [PMID 28902428, 30804502]; H4C4 (BioGRID) [PMID 28902428, 30804502].
TMPO interacts with H4C5 (BioGRID) [PMID 28902428, 30804502]; H4C6 (BioGRID) [PMID 28902428, 30804502]; H4C8 (BioGRID) [PMID 28902428, 30804502]; H4C9 (BioGRID) [PMID 28902428, 30804502]; HADHA (BioGRID) [PMID 28902428]; HDAC11 (BioGRID) [PMID 23752268]; HDAC2 (BioGRID) [PMID 30737378]; HDAC3 (BioGRID) [PMID 16129885]; HDAC6 (BioGRID) [PMID 35676659]; HDAC9 (BioGRID) [PMID 23752268]; HDGF (IntAct/BioGRID) [PMID 21907836]; HDLBP (BioGRID) [PMID 36244648]; HIRIP3 (IntAct/BioGRID) [PMID 26496610]; HMGA2 (BioGRID) [PMID 36835656]; HMGN2 (BioGRID) [PMID 35831314]; HMOX2 (BioGRID) [PMID 34079125]; HNF1B (BioGRID) [PMID 27684187]; HNRNPA1 (BioGRID) [PMID 28902428]; HNRNPA3 (BioGRID) [PMID 28902428]; HNRNPC (BioGRID) [PMID 28902428]; HNRNPF (BioGRID) [PMID 28902428]; HNRNPH1 (BioGRID) [PMID 28902428]; HNRNPK (BioGRID) [PMID 28902428]; HNRNPL (BioGRID) [PMID 28902428]; HNRNPM (BioGRID) [PMID 28902428].
TMPO interacts with HNRNPU (BioGRID) [PMID 28902428]; HNRNPUL1 (BioGRID) [PMID 28902428]; HP1BP3 (BioGRID) [PMID 22939629]; HRAS (IntAct) [PMID 30194290]; HSD17B11 (BioGRID) [PMID 28902428, 34079125]; HSD3B7 (BioGRID) [PMID 34079125]; HSP90AA1 (BioGRID) [PMID 28902428]; HSPA1A (BioGRID) [PMID 32687490]; HSPA1B (BioGRID) [PMID 32687490]; HSPA5 (BioGRID) [PMID 28902428, 36042349]; HSPA6 (BioGRID) [PMID 28902428]; HSPA7 (BioGRID) [PMID 32687490]; HSPA8 (BioGRID) [PMID 27684187, 32687490]; HSPD1 (BioGRID) [PMID 28902428]; HSPG2 (IntAct/BioGRID) [PMID 26496610]; HSPH1 (BioGRID) [PMID 28902428]; HUWE1 (BioGRID) [PMID 28902428]; HYOU1 (BioGRID) [PMID 28902428]; IARS1 (BioGRID) [PMID 28902428]; ICAM1 (BioGRID) [PMID 28902428]; IDH1 (BioGRID) [PMID 28902428]; IGF2BP1 (BioGRID) [PMID 28902428]; IGF2BP3 (BioGRID) [PMID 35031058]; ILF2 (BioGRID) [PMID 28902428]; ILF3 (BioGRID) [PMID 22939629, 28902428].
TMPO interacts with IMMT (BioGRID) [PMID 28902428]; INF2 (BioGRID) [PMID 34079125]; IRF2 (IntAct/BioGRID) [PMID 30833792]; ISG15 (BioGRID) [PMID 33024031]; ITGB1 (BioGRID) [PMID 34079125]; ITPRID2 (BioGRID) [PMID 34079125]; JADE1 (IntAct/BioGRID) [PMID 26496610]; JPH1 (BioGRID) [PMID 34079125]; JUN (IntAct) [PMID 25609649]; KAT6A (BioGRID) [PMID 36180891]; KAT7 (IntAct/BioGRID) [PMID 26496610]; KBTBD6 (BioGRID) [PMID 34079125]; KIF14 (BioGRID) [PMID 31586073]; KIF20A (BioGRID) [PMID 31586073]; KIF23 (BioGRID) [PMID 31586073]; KLHL6 (IntAct/BioGRID) [PMID 32296183]; KRAS (IntAct/BioGRID) [PMID 30194290]; KRTCAP2 (BioGRID) [PMID 35271311]; KTN1 (BioGRID) [PMID 34079125]; LAMP1 (IntAct/BioGRID) [PMID 29568061, 34079125]; LAMP2 (BioGRID) [PMID 34079125]; LAMP3 (BioGRID) [PMID 34079125]; LARS1 (BioGRID) [PMID 26344197]; LBR (BioGRID) [PMID 34079125]; LCK (IntAct/BioGRID) [PMID 31980649].
TMPO interacts with LEMD3 (BioGRID) [PMID 34079125, 35271311]; LGALS3 (BioGRID) [PMID 24755837]; LIG3 (IntAct/BioGRID) [PMID 26496610]; LMAN1 (BioGRID) [PMID 34079125]; LMBR1L (BioGRID) [PMID 31073040]; LMNA (IntAct/BioGRID/HPRD) [PMID 10984438, 12475961, 16247757, 16339967, 19727227, 22412018 and 8 more]; LMNB1 (IntAct/BioGRID/HPRD) [PMID 8324822, 9490046, 26496610, 34079125]; LMNB2 (BioGRID) [PMID 9490046, 34079125]; LRPPRC (BioGRID) [PMID 28902428]; LRRC31 (BioGRID) [PMID 33005030]; LRRC59 (BioGRID) [PMID 34079125]; LRRFIP2 (BioGRID) [PMID 28902428]; LRRK2 (IntAct) [PMID 23075850, 31046837]; LSG1 (BioGRID) [PMID 34079125]; MAB21L2 (IntAct/BioGRID) [PMID 30833792, 33961781]; MACO1 (BioGRID) [PMID 34079125]; MAP2K1 (BioGRID) [PMID 27684187]; MAP3K7 (IntAct/BioGRID) [PMID 32707033]; MAPK13 (IntAct) [PMID 19135240]; MAPK6 (IntAct/BioGRID) [PMID 26972000]; MAPT (IntAct) [PMID 35063084]; MARCKS (BioGRID) [PMID 34079125]; MARS1 (BioGRID) [PMID 28902428]; MATR3 (BioGRID) [PMID 28902428, 29884807]; MAX (BIND) [PMID 12808131].
TMPO interacts with MB21D2 (BioGRID) [PMID 35831314]; MBD6 (BioGRID) [PMID 36180891]; MCM3 (BioGRID) [PMID 28902428]; MCM5 (BioGRID) [PMID 28902428]; MCM7 (BioGRID) [PMID 28902428]; MED19 (IntAct) [PMID 15175163]; MED26 (IntAct) [PMID 15175163]; MED29 (IntAct) [PMID 15175163]; MED9 (IntAct) [PMID 15175163]; MESD (BioGRID) [PMID 26344197]; METTL14 (IntAct/BioGRID) [PMID 29507755]; METTL3 (IntAct/BioGRID) [PMID 29507755]; MIA3 (BioGRID) [PMID 34079125]; MKI67 (BioGRID) [PMID 35831314]; MLLT10 (IntAct/BioGRID) [PMID 26496610]; MMGT1 (BioGRID) [PMID 27342126, 34079125]; MOB3C (BioGRID) [PMID 37536630]; MOSPD2 (IntAct) [PMID 29858488]; MRE11 (BioGRID) [PMID 22939629]; MTDH (BioGRID) [PMID 34079125]; MTMR14 (IntAct/BioGRID) [PMID 25659891, 27880917]; MTTP (BioGRID) [PMID 28902428]; MXRA7 (BioGRID) [PMID 34079125]; MYBBP1A (BioGRID) [PMID 28902428]; MYC (BIND/IntAct/BioGRID) [PMID 12808131, 17314511, 35013218, 36424410].
TMPO interacts with MYCN (BioGRID) [PMID 35013218]; MYH10 (BioGRID) [PMID 28902428]; MYH14 (BioGRID) [PMID 28902428]; MYH9 (BioGRID) [PMID 28902428]; MYL6B (BioGRID) [PMID 28902428]; MYLK4 (IntAct/BioGRID) [PMID 32707033]; MYO18A (BioGRID) [PMID 28902428]; MYO1B (BioGRID) [PMID 28902428]; MYO1C (BioGRID) [PMID 28902428]; MYO1D (BioGRID) [PMID 28902428]; MYO6 (BioGRID) [PMID 28902428]; NAA40 (BioGRID) [PMID 33916271]; NAPA (IntAct) [PMID 28877994]; NAPG (IntAct) [PMID 28877994]; NBAS (BioGRID) [PMID 34079125]; NCAPH (BioGRID) [PMID 35271311]; NCBP2 (IntAct) [PMID 32960270]; NCK1 (IntAct) [PMID 17474147]; NCL (BioGRID) [PMID 28902428]; NDC1 (BioGRID) [PMID 34079125]; NDUFS1 (BioGRID) [PMID 28902428]; NEK3 (IntAct/BioGRID) [PMID 32707033]; NEK4 (IntAct/BioGRID) [PMID 25798074]; NEK7 (IntAct/BioGRID) [PMID 32707033]; NF2 (BioGRID) [PMID 26549023].
TMPO interacts with NFXL1 (BioGRID) [PMID 34079125]; NKX2-1 (BioGRID) [PMID 28192407]; NOLC1 (IntAct/BioGRID) [PMID 26496610]; NOTCH2 (BioGRID) [PMID 34079125]; NPC1 (BioGRID) [PMID 33144569]; NPRL2 (HPRD) [PMID 12950172]; NR2C2 (BioGRID) [PMID 30463901]; NRAS (IntAct) [PMID 30194290]; NSD2 (BioGRID) [PMID 31248990]; NSDHL (BioGRID) [PMID 34079125]; NTRK1 (BioGRID) [PMID 25921289]; NUDT21 (BioGRID) [PMID 28902428]; NUP107 (BioGRID) [PMID 34079125]; NUP133 (BioGRID) [PMID 24927568, 34079125]; NUP155 (BioGRID) [PMID 34079125]; NUP160 (BioGRID) [PMID 24927568]; NUP35 (BioGRID) [PMID 24927568]; NUP42 (BioGRID) [PMID 34079125]; NUP98 (BioGRID) [PMID 34079125]; NUPR1 (BioGRID) [PMID 32780723]; NUSAP1 (IntAct/BioGRID) [PMID 26496610]; OBSL1 (BioGRID) [PMID 24711643, 31343991]; OGT (BioGRID) [PMID 32994395]; OIP5 (BioGRID) [PMID 17284516]; OSBPL8 (BioGRID) [PMID 34079125].
TMPO interacts with OST4 (BioGRID) [PMID 35271311]; OTULINL (BioGRID) [PMID 31056421]; P4HB (BioGRID) [PMID 28902428]; PABPC1 (BioGRID) [PMID 28902428]; PABPC4 (BioGRID) [PMID 28902428]; PAGE4 (BioGRID) [PMID 32698014]; PAPOLA (BioGRID) [PMID 35831314]; PARP1 (BioGRID) [PMID 28902428]; PAXIP1 (BioGRID) [PMID 22990118]; PC (BioGRID) [PMID 28902428]; PCBP1 (BioGRID) [PMID 27684187, 28902428]; PCBP2 (BioGRID) [PMID 28902428]; PCGF2 (BioGRID) [PMID 19727227]; PCM1 (BioGRID) [PMID 35384245]; PDCL (BioGRID) [PMID 34079125]; PDE3B (BioGRID) [PMID 34079125]; PDHA1 (IntAct/BioGRID) [PMID 29128334]; PDZD8 (BioGRID) [PMID 34079125, 35271311]; PEG10 (BioGRID) [PMID 28902428]; PFKP (BioGRID) [PMID 22939629, 26344197]; PGAM5 (BioGRID) [PMID 28902428]; PGR (IntAct) [PMID 33846359]; PGRMC1 (BioGRID) [PMID 35271311]; PGRMC2 (BioGRID) [PMID 34079125]; PHB1 (IntAct/BioGRID) [PMID 26496610].
TMPO interacts with PHB2 (IntAct/BioGRID) [PMID 26496610]; PHGDH (IntAct/BioGRID) [PMID 28877994, 28902428]; PHIP (IntAct/BioGRID) [PMID 26496610]; PKMYT1 (BioGRID) [PMID 34079125]; PLEKHA4 (BioGRID) [PMID 31091453]; PLEKHA7 (IntAct) [PMID 28877994]; PLOD2 (BioGRID) [PMID 35831314]; PML (BioGRID) [PMID 34795231]; POC5 (IntAct) [PMID 35709258]; POR (BioGRID) [PMID 34079125]; PPIB (BioGRID) [PMID 28902428]; PPP1CA (BioGRID) [PMID 28902428]; PPP1CC (BioGRID) [PMID 30344098]; PPP2R2B (IntAct) [PMID 19156129]; PPP2R5A (BioGRID) [PMID 28902428]; PPP2R5D (BioGRID) [PMID 28902428]; PRC1 (BioGRID) [PMID 31586073]; PRDX1 (BioGRID) [PMID 28902428]; PREB (BioGRID) [PMID 34079125]; PRKDC (BioGRID) [PMID 28902428]; PRKN (BioGRID) [PMID 35256949, 35509820]; PRMT1 (BioGRID) [PMID 34728620]; PRPF8 (BioGRID) [PMID 28902428]; PSMC2 (BioGRID) [PMID 28902428]; PSMD2 (BioGRID) [PMID 28902428].
TMPO interacts with PTBP1 (BioGRID) [PMID 28902428]; PTBP3 (IntAct) [PMID 22575643]; PTPN1 (BioGRID) [PMID 32877691, 34079125]; PTPN2 (BioGRID) [PMID 34079125]; PTPRR (IntAct/BioGRID) [PMID 31980649]; PUF60 (BioGRID) [PMID 28902428]; PXMP2 (BioGRID) [PMID 34079125]; PXN (BIND) [PMID 15163412]; PYHIN1 (IntAct/BioGRID) [PMID 25665578]; QARS1 (BioGRID) [PMID 28902428]; RAB11A (BioGRID) [PMID 37232246]; RAB25 (BioGRID) [PMID 37232246]; RAB3GAP1 (BioGRID) [PMID 34079125]; RAB3GAP2 (BioGRID) [PMID 34079125]; RAB4A (BioGRID) [PMID 37232246]; RAB5A (BioGRID) [PMID 34079125]; RAB5C (BioGRID) [PMID 34079125]; RAB7A (BioGRID) [PMID 34432599]; RAB9A (BioGRID) [PMID 34079125]; RABL3 (BioGRID) [PMID 34079125]; RAC1 (BioGRID) [PMID 31871319]; RAC2 (BioGRID) [PMID 31871319]; RAC3 (BioGRID) [PMID 31871319]; RAD21 (BioGRID) [PMID 22145905]; RAF1 (IntAct/BioGRID) [PMID 36244648, 37045861].
TMPO interacts with RALBP1 (IntAct/BioGRID) [PMID 31980649]; RARS1 (BioGRID) [PMID 28902428]; RB1 (BIND/BioGRID/HPRD) [PMID 12475961]; RB1CC1 (BioGRID) [PMID 34226595]; RBM14 (BioGRID) [PMID 28902428]; RBM39 (BioGRID) [PMID 28302793]; RECQL4 (BioGRID) [PMID 29229926]; REEP5 (BioGRID) [PMID 34079125]; RET (IntAct/BioGRID) [PMID 35384245]; RETREG1 (BioGRID) [PMID 34079125]; RGPD1 (BioGRID) [PMID 34079125]; RGPD2 (BioGRID) [PMID 34079125]; RGPD5 (BioGRID) [PMID 34079125]; RGPD6 (BioGRID) [PMID 34079125]; RHBDD1 (BioGRID) [PMID 31177093]; RHBDF2 (BioGRID) [PMID 31177093]; RHOA (BioGRID) [PMID 31871319]; RHOC (BioGRID) [PMID 31871319]; RHOD (BioGRID) [PMID 31871319]; RHOF (BioGRID) [PMID 31871319]; RHOG (BioGRID) [PMID 31871319]; RHOH (BioGRID) [PMID 31871319]; RHOJ (BioGRID) [PMID 31871319]; RHOQ (BioGRID) [PMID 31871319]; RICTOR (BioGRID) [PMID 35973513].
TMPO interacts with RIGI (BioGRID) [PMID 32513696]; RINT1 (BioGRID) [PMID 34079125]; RIPK4 (IntAct/BioGRID) [PMID 26972000, 32707033]; RND1 (BioGRID) [PMID 31871319]; RND2 (BioGRID) [PMID 31871319]; RND3 (BioGRID) [PMID 31871319]; RNF113A (BioGRID) [PMID 35819319]; RNF123 (BioGRID) [PMID 29676528]; RNF138 (BioGRID) [PMID 27684187]; RNF144A (BioGRID) [PMID 29212245]; RNF185 (BioGRID) [PMID 17558393]; RNF4 (BioGRID) [PMID 29180619]; RPA1 (BioGRID) [PMID 24332808]; RPA2 (BioGRID) [PMID 24332808]; RPA3 (BioGRID) [PMID 24332808]; RPL10 (BioGRID) [PMID 28902428]; RPL10A (BioGRID) [PMID 28902428]; RPL12 (BioGRID) [PMID 28902428]; RPL13 (BioGRID) [PMID 28902428]; RPL17 (BioGRID) [PMID 28902428]; RPL23A (BioGRID) [PMID 28902428]; RPL24 (BioGRID) [PMID 28902428]; RPL27 (BioGRID) [PMID 28902428]; RPL3 (BioGRID) [PMID 28902428]; RPL30 (BioGRID) [PMID 28902428].
TMPO interacts with RPL35 (IntAct/BioGRID) [PMID 26496610]; RPL4 (BioGRID) [PMID 28902428]; RPL5 (BioGRID) [PMID 28902428]; RPL6 (BioGRID) [PMID 28902428]; RPL7 (BioGRID) [PMID 28902428]; RPL7A (BioGRID) [PMID 28902428]; RPL8 (BioGRID) [PMID 28902428]; RPL9 (BioGRID) [PMID 28902428]; RPL9P7 (BioGRID) [PMID 28902428]; RPL9P8 (BioGRID) [PMID 28902428]; RPLP2 (BioGRID) [PMID 28902428]; RPN1 (IntAct/BioGRID) [PMID 28877994, 28902428, 34079125, 35271311]; RPN2 (BioGRID) [PMID 34079125, 35271311]; RPRD1B (IntAct) [PMID 28877994]; RPS11 (BioGRID) [PMID 28902428]; RPS15 (BioGRID) [PMID 28902428]; RPS15A (BioGRID) [PMID 28902428]; RPS17 (BioGRID) [PMID 28902428]; RPS18 (BioGRID) [PMID 28902428]; RPS2 (BioGRID) [PMID 28902428]; RPS23 (BioGRID) [PMID 28902428]; RPS3A (BioGRID) [PMID 28902428]; RPS4X (BioGRID) [PMID 28902428]; RPS6KA3 (BioGRID) [PMID 28902428]; RPS8 (BioGRID) [PMID 28902428].
TMPO interacts with RPS9 (BioGRID) [PMID 28902428]; RPSA (IntAct) [PMID 28877994]; RRBP1 (IntAct/BioGRID) [PMID 26496610, 28877994, 28902428, 34079125]; RSPRY1 (IntAct) [PMID 28877994]; RTCB (BioGRID) [PMID 28902428]; RTN1 (BioGRID) [PMID 34079125]; RTN3 (BioGRID) [PMID 34079125]; RTN4 (BioGRID) [PMID 34079125]; RTRAF (BioGRID) [PMID 28902428]; RUFY1 (BioGRID) [PMID 36282215]; RUVBL1 (BioGRID) [PMID 28902428]; RUVBL2 (BioGRID) [PMID 28902428]; SAFB (IntAct) [PMID 28877994]; SAMM50 (BioGRID) [PMID 28902428]; SAR1A (BioGRID) [PMID 35844135]; SAR1B (BioGRID) [PMID 35844135]; SCARNA22 (BioGRID) [PMID 22751105]; SCFD1 (BioGRID) [PMID 34079125]; SDC2 (IntAct/BioGRID) [PMID 26496610]; SDC4 (IntAct) [PMID 28877994]; SEC13 (IntAct) [PMID 28877994]; SEC16A (BioGRID) [PMID 28902428, 34079125]; SEC22B (BioGRID) [PMID 34079125]; SEC23A (IntAct) [PMID 28877994]; SEC23B (IntAct) [PMID 28877994].
TMPO interacts with SEC24A (BioGRID) [PMID 34079125]; SEC24B (BioGRID) [PMID 34079125]; SEC24C (IntAct) [PMID 28877994]; SEC61B (BioGRID) [PMID 34079125]; SEC62 (BioGRID) [PMID 34079125]; SEC63 (BioGRID) [PMID 33957083, 34079125]; SEH1L (IntAct) [PMID 28877994]; SEMA7A (IntAct) [PMID 28877994]; SENP2 (BioGRID) [PMID 34079125]; SEPHS1 (IntAct) [PMID 28877994]; SEPTIN2 (IntAct) [PMID 28877994]; SEPTIN7 (IntAct) [PMID 28877994]; SERPINH1 (IntAct/BioGRID) [PMID 28877994, 28902428]; SET (IntAct) [PMID 28877994]; SETD1A (IntAct) [PMID 28877994]; SF1 (IntAct) [PMID 28877994]; SF3B1 (BioGRID) [PMID 28902428]; SF3B3 (BioGRID) [PMID 28902428]; SFPQ (IntAct) [PMID 28877994]; SGF29 (IntAct) [PMID 28877994]; SGMS2 (IntAct/BioGRID) [PMID 26496610]; SGTA (IntAct/HPRD) [PMID 2158125, 28877994]; SGTB (HPRD) [PMID 2158125]; SH3GL1 (IntAct) [PMID 28877994]; SH3KBP1 (IntAct/BioGRID) [PMID 28877994, 35831314].
TMPO interacts with SHKBP1 (IntAct) [PMID 28877994]; SIPA1L3 (IntAct) [PMID 28877994]; SLBP (IntAct) [PMID 28877994]; SLC25A1 (BioGRID) [PMID 27684187, 28902428]; SLC25A10 (BioGRID) [PMID 28902428]; SLC25A11 (BioGRID) [PMID 28902428]; SLC25A12 (BioGRID) [PMID 28902428]; SLC25A22 (BioGRID) [PMID 28902428]; SLC25A3 (BioGRID) [PMID 28902428]; SLC25A46 (BioGRID) [PMID 32877691]; SLC33A1 (BioGRID) [PMID 34079125]; SLC3A2 (BioGRID) [PMID 28902428]; SLFN11 (BioGRID) [PMID 33536335]; SMARCAD1 (BioGRID) [PMID 21549307]; SMCR8 (BioGRID) [PMID 34079125]; SMN1 (IntAct/BioGRID) [PMID 19928837, 28877994]; SMN2 (IntAct/BioGRID) [PMID 19928837, 28877994]; SMPD4 (BioGRID) [PMID 34079125]; SMTN (IntAct) [PMID 28877994]; SMURF1 (BioGRID) [PMID 23184937]; SNAP47 (BioGRID) [PMID 34079125]; SNCA (BioGRID) [PMID 36634849]; SND1 (BioGRID) [PMID 34079125]; SNRNP200 (BioGRID) [PMID 28902428]; SNRNP70 (IntAct) [PMID 28877994].
TMPO interacts with SNRPD2 (BioGRID) [PMID 28902428]; SNW1 (IntAct/BioGRID) [PMID 20467437, 28877994]; SNX19 (BioGRID) [PMID 34079125]; SNX9 (IntAct) [PMID 28877994]; SOAT1 (BioGRID) [PMID 34079125]; SORBS1 (IntAct) [PMID 28877994]; SORBS2 (IntAct) [PMID 28877994]; SOX2 (BioGRID) [PMID 21280222]; SPINT1 (IntAct) [PMID 28877994]; SPRTN (BioGRID) [PMID 23254330]; SPTAN1 (IntAct/BioGRID) [PMID 28877994, 28902428]; SPTBN1 (IntAct) [PMID 28877994]; SQSTM1 (IntAct/BioGRID) [PMID 28877994, 28902428]; SRC (IntAct/BioGRID) [PMID 19789182, 28877994]; SRF (IntAct) [PMID 35016035]; SRP54 (BioGRID) [PMID 34079125]; SRPK2 (BioGRID) [PMID 26167880]; SRPRA (BioGRID) [PMID 34079125]; SRRM1 (BioGRID) [PMID 28902428]; SRRM2 (IntAct/BioGRID) [PMID 28877994, 28902428]; SRRT (IntAct) [PMID 28877994]; SRSF1 (BioGRID) [PMID 28902428]; SRSF4 (BioGRID) [PMID 28902428]; SRSF6 (BioGRID) [PMID 28902428]; SRSF7 (BioGRID) [PMID 28902428].
TMPO interacts with SSBP3 (IntAct/BioGRID) [PMID 30833792]; SSR1 (IntAct/BioGRID) [PMID 28877994, 34079125]; ST7 (BioGRID) [PMID 29395067]; STAG1 (BioGRID) [PMID 31010829]; STBD1 (BioGRID) [PMID 34079125]; STIM1 (BioGRID) [PMID 34079125]; STIM2 (BioGRID) [PMID 34079125]; STIP1 (BioGRID) [PMID 33239621]; STOM (IntAct/BioGRID) [PMID 26496610, 32296183]; STOML2 (IntAct) [PMID 28877994]; STON2 (IntAct) [PMID 28877994]; STT3B (BioGRID) [PMID 34079125]; STX18 (BioGRID) [PMID 34079125]; STX4 (BioGRID) [PMID 34079125]; STX5 (BioGRID) [PMID 34079125]; STX7 (BioGRID) [PMID 34079125]; SUB1 (BioGRID) [PMID 28902428]; SUCO (BioGRID) [PMID 34079125]; SUMO2 (BioGRID) [PMID 19394292, 32786267]; SUN1 (BioGRID) [PMID 34079125]; SUPT6H (IntAct/BioGRID) [PMID 26496610]; SUV39H1 (DIP) [PMID 25931448]; SYNE1 (BioGRID) [PMID 34079125]; SYNE2 (BioGRID) [PMID 34079125]; TACC1 (BioGRID) [PMID 34079125].
TMPO interacts with TACC2 (BioGRID) [PMID 34079125]; TAF1 (BIND) [PMID 12808131]; TARDBP (BioGRID) [PMID 28902428]; TBX3 (BioGRID) [PMID 27684187]; TBX5 (BioGRID) [PMID 35182466]; TCF7L2 (IntAct/BioGRID) [PMID 30833792]; TCP1 (BioGRID) [PMID 28902428]; TCTN2 (IntAct/BioGRID) [PMID 26638075]; TCTN3 (IntAct/BioGRID) [PMID 26638075]; TEX2 (BioGRID) [PMID 34079125]; TEX264 (BioGRID) [PMID 34079125]; TGOLN2 (BioGRID) [PMID 35696571]; TIPARP (BioGRID) [PMID 35439318]; TLR9 (BioGRID) [PMID 30277474]; TMCC3 (BioGRID) [PMID 34079125]; TMED10 (BioGRID) [PMID 35271311]; TMEM131 (BioGRID) [PMID 34079125]; TMEM199 (BioGRID) [PMID 34079125]; TMEM201 (BioGRID) [PMID 34079125]; TMEM209 (BioGRID) [PMID 34079125]; TMEM214 (BioGRID) [PMID 34079125]; TMEM216 (IntAct/BioGRID) [PMID 26638075]; TMEM63B (IntAct/BioGRID) [PMID 26496610]; TMOD3 (BioGRID) [PMID 28902428]; TMT1A (BioGRID) [PMID 34079125].
TMPO interacts with TMX1 (BioGRID) [PMID 34079125]; TMX4 (BioGRID) [PMID 34079125]; TOR1AIP1 (BioGRID) [PMID 34079125]; TOR1AIP2 (BioGRID) [PMID 34079125]; TP53BP1 (BioGRID) [PMID 22990118]; TPM1 (BioGRID) [PMID 28902428]; TPM2 (BioGRID) [PMID 28902428]; TPM3 (BioGRID) [PMID 28902428]; TPM4 (BioGRID) [PMID 28902428]; TRIM13 (BioGRID) [PMID 34079125]; TRIM25 (IntAct) [PMID 28169297]; TRIM67 (BioGRID) [PMID 36215168]; TUBA1C (BioGRID) [PMID 28902428]; TUBG1 (IntAct/BioGRID) [PMID 26496610]; TXNL1 (BioGRID) [PMID 28902428]; TYW1 (BioGRID) [PMID 34079125]; U2AF2 (BioGRID) [PMID 26641092]; UBE2J1 (BioGRID) [PMID 34079125]; UBE2O (BioGRID) [PMID 36273042]; UBQLN2 (BioGRID) [PMID 30442662]; UBR7 (BioGRID) [PMID 29511261]; UBTF (IntAct/BioGRID) [PMID 26496610]; UBXN4 (BioGRID) [PMID 34079125]; UFL1 (BioGRID) [PMID 32807901, 34079125]; UGDH (BioGRID) [PMID 28902428].
TMPO interacts with UNK (BioGRID) [PMID 25737280]; USE1 (BioGRID) [PMID 34079125]; USP11 (BioGRID) [PMID 36490346]; USP14 (BioGRID) [PMID 30425250]; USP33 (BioGRID) [PMID 34079125]; USP7 (IntAct/BioGRID/HPRD) [PMID 16713569, 26496610, 28902428, 30804394, 36243803]; VANGL1 (BioGRID) [PMID 34079125]; VANGL2 (BioGRID) [PMID 34079125]; VAPA (BioGRID) [PMID 34079125, 35271311]; VAPB (BioGRID) [PMID 34079125]; VARS1 (IntAct/BioGRID) [PMID 26496610]; VCAM1 (IntAct) [PMID 22623428]; VCP (BioGRID) [PMID 28902428]; VEZT (BioGRID) [PMID 34079125]; VIL1 (BioGRID) [PMID 28902428]; VIM (BioGRID) [PMID 28902428]; VIRMA (BioGRID) [PMID 29507755]; VRK2 (BioGRID) [PMID 34079125]; WAPL (BioGRID) [PMID 31010829]; WDR5 (BioGRID) [PMID 33022573]; WEE2-AS1 (BioGRID) [PMID 36123327]; WRN (IntAct/DIP) [PMID 25931448]; XRCC3 (IntAct/BioGRID) [PMID 26496610]; XRCC5 (IntAct/BioGRID) [PMID 21679440, 28902428]; XRCC6 (BioGRID) [PMID 30585729].
TMPO interacts with YAP1 (BioGRID) [PMID 25796446, 30472188]; YBX1 (BioGRID) [PMID 28902428]; YBX3 (BioGRID) [PMID 28902428]; YKT6 (BioGRID) [PMID 34079125]; YTHDC1 (BioGRID) [PMID 34048709]; YWHAE (BioGRID) [PMID 20462248, 23472066, 28902428]; YWHAQ (BioGRID) [PMID 28902428]; ZBTB2 (BioGRID) [PMID 33301849]; ZBTB7A (BioGRID) [PMID 26446488]; ZC3H18 (BioGRID) [PMID 29298432]; ZC3HAV1 (BioGRID) [PMID 34079125]; ZDBF2 (BioGRID) [PMID 34079125]; ZFP36L2 (BioGRID) [PMID 29449217]; ZNF598 (BioGRID) [PMID 28685749]; ZNF622 (BioGRID) [PMID 34079125]; ZRANB1 (BioGRID) [PMID 35944360]; ZW10 (BioGRID) [PMID 34079125]; ZWINT (IntAct/BioGRID) [PMID 26496610].
TMPO is in a complex with BANF1 (CORUM) [PMID 16337940]; BANF2 (CORUM) [PMID 16337940].